Compound: chrysin
Species: Homo sapiens
Database: DSigDB
Evidence: Therapeutic Target Database

Inhibitor (4):
CYP1B1 CYP19A1 AKR1B1 CDK6
